Organism: Schizosaccharomyces pombe
Source: PomBase single-locus phenotype annotations

Genes whose perturbation gives this phenotype (2):
- srk1 (MAPK-activated protein kinase Srk1): srk1delta (deletion, Co-immunoprecipitation experiment) PMID:15629716
- mcs4 (response regulator Mcs4): mcs4delta (deletion, Western blot assay) PMID:24255738

Phenotype: decreased protein-protein interaction during cellular response to salt stress
A molecular function phenotype in which the binding of one protein to another occurs to a lower extent than normal during a cellular response to salt stress. The relevant proteins may include the one encoded by the mutated gene, or may both be encoded by different genes.
Identifier: FYPO:0003206
Synonyms: decreased protein binding during cellular response to salt stress; decreased protein-protein interaction during salt stress; reduced protein-protein interaction during cellular response to salt stress
Parent terms: is a decreased protein-protein interaction
